DG(24:1n9/0:0/20:5n3)
Homo sapiens, Harmonizome dataset HMDB Metabolites of Enzymes

Link: http://www.hmdb.ca/metabolites/HMDB56279
Set type: metabolite
Association: protein-metabolite associations by manual literature curation
Measurement: association by literature curation

Genes (108):
PRKD2, AWAT1, DGKQ, CDIPT, PLCD4, PLCB3, ARAF, DGKH, CDC42BPB, BRAF, PNLIP, STAC3, PRKCZ, KSR2, ARHGAP45, DGKB, PLCZ1, PRKCQ, DGAT2L6, ARHGEF2, LPL, ROCK1, LIPE, PRKCH, TRPC7,
RASGRP4, DGAT2, RAF1, PNLIPRP3, TRPC6, DGAT1, CEL, LIPC, PNPLA4, PGS1, DAGLA, AGK, LIPF, VAV2, SGMS2, PLCD1, PRKCE, DGKI, PLEKHM3, UNC13A, PLPP2, PITPNM1, PLCD3, RASGRP2, UNC13B,
PLCG2, MYO9B, PNPLA2, PNLIPRP2, CHPT1, TNS2, PRKCB, PRKD1, PRKCD, RAPGEF2, GAL3ST1, ARHGAP29, DGKE, SLC27A1, DEF8, UNC13C, PLCB1, ARHGEF28, PCYT1A, DGKA, PLCH2, PLCB4, AKAP13, MOGAT1, PLPP1,
CDC42BPA, ROCK2, CDS1, PLCH1, PLPP3, PRKCG, PRKCA, CIT, GMIP, DGKG, MOGAT3, PLCG1, CDS2, PRKD3, CDC42BPG, DGKK, TRPC3, RASSF1, LIPG, PLEKHM1, VAV3, DAGLB, KSR1, PRKCI, PNPLA3,
MOGAT2, SGMS1, DGKD, PLCE1, PLCB2, AWAT2, PNLIPRP1, RASGRP1
